Transcription factor: Tbpl1 (TATA box binding protein-like 1)
Species: Mus musculus
Database: DoRothEA, low-confidence levels D and E
Confidence scale: A (highest, curated) to E (lowest, predicted from motifs or co-expression)

Confidence E, positive mode of regulation (549):
1110004F10Rik, 1110059E24Rik, 2310057M21Rik, 2410004B18Rik, 3110009E18Rik, 4930453N24Rik, 9130401M01Rik, Abitram, Actr6, Ado, Adprm, Aftph, AI597479, Aida, Alg2, Alkbh1, Amz2, Anapc10, Anapc16, Ankrd42, Ankrd46, Ankrd49, Ap3m2, Ap3s1, Api5,
Aptx, Arfip1, Arl4a, Arl6, Armc1, Armc10, Arpc5, Arv1, Asnsd1, Atf1, Atf2, Atg12, Atg3, Atg4c, Atg5, Atp6v1g1, AU022252, Bag2, Bag4, Bccip, Bcl10, Bfar, Birc2, Bloc1s2, Bloc1s5,
Bmi1, Bod1, Btbd10, Bub3, Bud31, C1d, C2cd3, C87436, Cacybp, Caml, Camta1, Casp7, Cbfb, Cbx3, Ccdc126, Ccdc90b, Cct4, Cdc26, Cdc37l1, Cdc73, Cdk7, Cep135, Cep162, Cep20, Cep44,
Cep57l1, Cetn3, Cfap298, Cfap36, Cfdp1, Cgas, Cggbp1, Chic2, Chmp5, Chordc1, Ciao2a, Cibar1, Cisd1, Cks2, Cldn12, Cldnd1, Cmas, Cmc1, Cmpk1, Cnih4, Cnot10, Cnot4, Cnot7, Cnrip1, Coa6,
Commd10, Commd6, Commd8, Cops2, Cops5, Cox17, Cox7a2l, Crcp, Creb1, Cript, Crlf3, Crls1, Csnk1g3, Cwc15, Cwc22, Cyb5b, D030056L22Rik, Dcun1d5, Ddx50, Denr, Desi2, Dnaaf2, Dnaja1, Dnajb1, Dnajc1,
Dpm1, Dpy30, Dram2, Dscc1, Dusp11, Dusp12, Dut, E2f5, Eed, Eef1akmt2, Eef1e1, Eif1b, Eif3h, Eif4a2, Eif5a2, Elavl1, Ercc8, Ergic2, Eri1, Erlin1, Erp44, Etfrf1, Exoc5, Exosc1, Exosc3,
Ext2, Fam114a2, Fam133b, Fam184a, Fam216a, Fam220a, Fam234b, Fam3c, Fancl, Fbxo5, Fbxo8, Fgfr1op2, Fkbp3, Fnta, Fsaf1, Fxr1, Gabarapl2, Galk2, Gatc, Gemin2, Gemin6, Ggps1, Gin1, Gkap1, Glt8d1,
Gmnn, Gnpat, Golga7, Gon7, Gpbp1, Gtf2a2, Gtf2e2, Gtf2f2, Gtf3a, Gtpbp8, H3f3a, Hdac2, Herc4, Hikeshi, Hinfp, Hnrnpc, Hnrnpd, Hp1bp3, Hsp90aa1, Hsp90ab1, Hspa1a, Hspa1b, Hsph1, Htra2, Ift20,
Ift46, Iftap, Ikbip, Immp1l, Impa1, Ints12, Ints13, Ints6, Ipo11, Itgae, Jkamp, Jkampl, Kars1, Katnbl1, Kbtbd2, Kcmf1, Kctd6, Kif27, Kin, Lamtor3, Larp4, Leprotl1, Lin7c, Lipt1, Llph,
Lnpep, Lrr1, Lsm1, Lsm6, Ltap1, Lyrm1, Lysmd2, Lztfl1, Map3k7, Mat2b, Max, Mcee, Meaf6, Med10, Med17, Med21, Med28, Med30, Med31, Med4, Med7, Mettl18, Mettl4, Mettl5, Mettl9,
Mff, Micos10, Minpp1, Mis12, Mitd1, Mkks, Mnat1, Morc3, Morf4l1, Mosmo, Mospd1, Mpc2, Mplkip, Mrpl18, Mrpl30, Mrpl33, Mrpl50, Mrps30, Mrps31, Mrps5, Mrps6, Msantd2, mt-Nd5, mt-Nd6, Mtap,
Mterf1a, Mterf1b, Mterf3, Mtfr1, Mtif3, Mtmr2, Mto1, Mtrf1l, Mtx2, Mynn, Mzt1, Nars2, Nck1, Ndufaf4, Ndufb5, Necap2, Nf1, Nfe2l2, Nkap, Nkrf, Nmd3, Nme5, Nme7, Nmi, Nol8,
Nr2c2ap, Nsmce2, Nt5c3, Ntaq1, Nudcd1, Nudt3, Nudt9, Nup35, Nus1, Obi1, Oma1, Ostc, Otud4, Pacc1, Pafah1b2, Papola, Papolg, Parp16, Pcgf1, Pcid2, Pcnp, Pdcd10, Pdcd2, Pdcd7, Pde6d,
Pdrg1, Pex13, Pex2, Pfdn4, Pgrmc2, Phax, Phf11a, Phf11b, Phf11c, Phf11d, Phf14, Phf5a, Pibf1, Pinx1, Plekha3, Pnrc2, Poglut2, Polb, Polg2, Polr1d, Polr2h, Ppid, Ppil4, Ppp1cc, Ppp1r11,
Ppp2r3c, Ppp2r5a, Ppp3cb, Ppp3r1, Prkra, Prpf18, Prpsap2, Psma2, Psmg2, Ptges3, Purb, Pwwp2a, Rab28, Rab4a, Rala, Ranbp9, Rap1b, Rbm12b1, Rbm12b2, Rbm18, Rbm27, Rbm48, Rbm7, Rbmx2, Rchy1,
Rcn2, Resf1, Rfk, Rida, Rlig1, Rnf2, Rnf34, Rp9, Rpe, Rpf1, Rpf2, Rpl24, Rpp30, Rpp38, Rps3a1, Rps6kb1, Rptor, Rras2, Rrp8, Rwdd4a, Rxylt1, Sacm1l, Scfd1, Scoc, Sema4f,
Serp1, Sf3b6, Sft2d1, Skp1, Slc25a17, Slc2a12, Slc35g2, Smc6, Smim13, Smim15, Smn1, Smndc1, Snapc1, Snapc1l, Snrnp27, Snrnp48, Snx16, Snx6, Sp3, Spats2, Spcs2, Spindoc, Spopfm1, Spopfm2, Spopfm3,
Spopl, Srp14, Srsf1, Srsf3, Ss18l2, St7l, Stard3nl, Stk3, Stx6, Stxbp4, Stxbp6, Styxl1, Sub1, Sugt1, Sumo1, Sumo2, Supt20, Svip, Swt1, Taf12, Taf1a, Taf5, Taf7, Tank, Tbc1d23,
Tcaim, Tdpoz1, Tdpoz2, Tdpoz3, Tdpoz4, Tdpoz5, Tdpoz6, Tdpoz7, Tdpoz8, Tdpoz9, Tent4b, Tex10, Tex30, Tfg, Tgds, Thap1, Thap2, Thoc7, Tial1, Timm9, Tiprl, Tm2d2, Tma16, Tmem126a, Tmem126b,
Tmem170, Tmem183a, Tmem216, Tmem242, Tmem243, Tmem60, Tmem68, Tmem81, Tmod3, Tmx2, Tor1aip2, Tpra1, Trim27, Trim69, Trnt1, Tslp, Ttc14, Ttc33, Ttc5, Ttc9c, Tti2, Tube1, Tusc3, Txnl1, Uba3,
Ube2a, Ube2b, Ube2d1, Ube2d2a, Ube2d3, Ube2e1, Ube2q1, Ube2v2, Ube2w, Ube3d, Ubtd2, Uhmk1, Uimc1, Unc50, Upf3b, Usp39, Utp6, Uxs1, Vbp1, Vma12, Vma21, Vps37a, Vps50, Vps72, Wdr89,
Yaf2, Zc3h15, Zcchc10, Zcchc7, Zcchc9, Zfand4, Zfp1, Zfp143, Zfp146, Zfp248, Zfp260, Zfp286, Zfp354a, Zfp422, Zfp473, Zfp637, Zfp638, Zfp78, Zfp780b, Zfp790, Znrf2, Zranb2, Zscan26, Zw10
